Gene list: H2AFZ endothelial cell of umbilical vein hg19
Species: Homo sapiens
Database: Enrichr library ENCODE Histone Modifications 2015
Set type: genes marked by a histone modification in a cell type, from ChIP-seq
Resource: http://genome.ucsc.edu/ENCODE/downloads.html

Genes (2000):
AAGAB, AARSD1, ABCA9, ABCB9, ABCC6P1, ABCG1, ABHD12B, ABI2, ABL1, ABLIM1, ABTB1, ACAD10, ACAD11, ACADS, ACADSB, ACBD6, ACLY, ACOT12, ACP2, ACSM5, ACTL6A, ACVR1B, ACVR1C, ADAM30, ADAM5,
ADAMTS17, ADAMTS18, ADAMTS7, ADCY1, ADGB, ADGRL4, ADGRV1, ADIPOR2, ADK, ADO, ADORA2A-AS1, ADRA1B, AFG3L1P, AFG3L2, AGAP2, AGBL4, AGGF1, AGK, AGO3, AGO4, AGPAT4, AGPS, AHNAK2, AIDA, AIP,
AKAP5, AKIP1, AKR1B1, AKR7A2, ALG8, ALKBH1, ALKBH4, ALKBH5, ALOX12, ALS2, AMER1, AMER2, AMIGO1, AMOTL1, AMZ2, AMZ2P1, ANAPC1, ANGPTL1, ANGPTL2, ANKDD1A, ANKK1, ANKLE2, ANKRD22, ANKRD26, ANKRD30BL,
ANKRD31, ANKRD35, ANKRD39, ANKRD45, ANO5, ANO6, ANPEP, ANXA10, ANXA5, AP1B1, AP2B1, AP3B2, AP3S1, AP4M1, APAF1, APCDD1, APEH, APH1A, APH1B, APLF, APOB, APOBEC3C, APOBEC3D, APOD, APOL1,
APRT, AQP10, AQP5, AQR, ARAP1, ARCN1, AREL1, ARFGAP2, ARFIP2, ARHGAP11A, ARHGAP21, ARHGAP22, ARHGAP9, ARHGEF37, ARIH1, ARL15, ARL2, ARL2-SNX15, ARL3, ARL5A, ARMC1, ARMC10, ARMC9, ARMH4, ARNT2,
ARPC1A, ARPC2, ARPC3, ARVCF, ASAH2B, ASAP3, ASB13, ASB3, ASB6, ASB8, ASH2L, ASPN, ASXL2, ASXL3, ATAD5, ATG2B, ATG7, ATG9A, ATP1A1-AS1, ATP5F1B, ATP5F1C, ATP5F1E, ATP5MG, ATP5MK, ATP6AP1,
ATP6V0B, ATP6V0C, ATP6V1D, ATP8A1, ATPAF1, ATXN7L3B, AUNIP, AVL9, BABAM2, BAG3, BBC3, BBS1, BBS12, BBS4, BCKDK, BCL10, BCL2L13, BCRP2, BDH2, BDKRB2, BDNF-AS, BDP1, BEST1, BET1, BEX3,
BFSP1, BICDL3P, BIRC2, BLCAP, BLM, BLOC1S4, BLVRB, BMAL1, BMF, BMP8A, BNIP3, BOLA3, BORCS8, BORCS8-MEF2B, BPHL, BRAF, BRD3OS, BRD9, BRI3, BTBD1, BTBD10, BTD, C11ORF48, C11orf52, C11orf71,
C11orf91, C12orf56, C17orf100, C17orf75, C19orf25, C19orf53, C1GALT1, C1QBP, C21orf91, C2CD2, C2orf72, C3orf62, C6orf120, C6orf52, CACNA1C, CACTIN, CADM4, CAMK1, CAMLG, CAMSAP3, CAND2, CAPG, CAPZA2, CAPZB, CARD18,
CARD19, CARMIL3, CASS4, CASTOR3P, CATSPERT, CATSPERZ, CBR1, CBR4, CBX4, CBY1, CCDC136, CCDC141, CCDC159, CCDC169, CCDC169-SOHLH2, CCDC178, CCDC181, CCDC184, CCDC59, CCDC63, CCDC70, CCDC81, CCDC82, CCDC86, CCDC87,
CCL23, CCN5, CCNA1, CCNB1IP1, CCNE1, CCNG2, CCNI2, CCNYL1, CCR4, CCSER2, CCT6A2P, CD226, CD24, CD58, CDC25C, CDC26, CDC50A, CDC6, CDC73, CDCA5, CDH15, CDH18, CDIPT, CDK11B, CDK12,
CDK20, CDK7, CDKAL1, CDKL3, CDR2, CDYL2, CEBPZ, CECR2, CELF1, CEP135, CEP290, CEP44, CEP72, CERCAM, CERS5, CFAP100, CFAP251, CFAP46, CFAP57, CGGBP1, CHAC2, CHCHD1, CHCHD10, CHCHD6, CHKA,
CHRNA7, CHST6, CHTF8, CHUK, CIAO3, CIB2, CIDEB, CIMIP5, CISD2, CITED1, CKAP5, CKMT2, CLCC1, CLEC1A, CLIC2, CLK1, CLK2, CLMP, CLPB, CLPX, CLTB, CLXN, CMPK1, CMPK2, CMTM4,
CMYA5, CNBP, CNIH1, CNIH3, CNKSR2, CNOT11, CNOT4, CNOT9, CNTLN, CNTN5, COA1, COA3, COA4, COG2, COG3, COG8, COL11A1, COL21A1, COL6A2, COL7A1, COMMD1, COMMD10, COMMD3, COMMD3-BMI1, COPE,
COPG1, COQ7, CORO1B, COX10, COX11, COX19, COX6A1, COX7A2, COX7A2L, COX7B, COXFA4L3, CPA1, CPAP, CPD, CPED1, CPNE8, CPSF1, CPSF2, CPT1C, CR1, CR1L, CR2, CREG1, CRIP3, CRISP2,
CRKL, CRPPA, CRTAC1, CRTC1, CRYBG1, CS, CSRP1, CST6, CTBP1, CTDNEP1, CTH, CTNNA1, CTNND1, CTNS, CTSB, CTTNBP2NL, CTU1, CUEDC1, CUL2, CWC25, CWF19L2, CXCL11, CXCL2, CXCR4, CYB561D2,
CYB5R3, CYB5R5, CYCS, CYP2J2, CYP4F22, CYP4V2, CYP51A1, CYRIB, CYTL1, DACT1, DAGLA, DANCR, DAZAP2, DCAF11, DCAF12, DCAF7, DCAKD, DCTD, DCTN5, DCUN1D2, DDX31, DDX41, DDX47, DDX54, DDX55,
DDX60, DEDD, DENND11, DENND1A, DENND5B, DENND6B, DERA, DERL1, DGAT2, DGKE, DGKZ, DHDDS, DHODH, DHRS3, DHRS4L1, DHRS4L2, DHX32, DHX34, DICER1, DIDO1, DIRC3, DIS3, DIS3L2, DISP2, DISP3,
DLEU2, DLG5, DMAC2, DNAAF3, DNAH12, DNTTIP2, DOK2, DOK4, DOLK, DOLPP1, DPCD, DPH3, DPH5, DPY19L2P2, DPY30, DRAM2, DTWD2, DUSP14, DYDC1, DYDC2, DYNC1LI1, DYNLT1, DYRK3, E2F7, EBLN3P,
EBP, EDEM2, EDRF1, EEF1DP3, EFCAB10, EFCAB12, EFHC2, EFNA2, EFNB3, EGF, EHD4, EIF3A, EIF3L, ELAC1, ELF5, ELMO2, ELMOD2, ELOF1, ELP4, EMC6, EML5, EMSY, ENDOD1, ENO4, ENPEP,
ENPP4, ENSA, ENTPD3, ENTPD8, ENTR1, EPCIP, EPM2AIP1, EPS15, EPSTI1, ERCC1, ERCC2, ERCC6L, EREG, ERGIC2, ERGIC3, ERICH6B, ERMP1, ERN2, ERP29, ERV3-1, ESD, ETNK2, ETV5, EVI5, EXD2,
EXO1, EXOC3-AS1, EXOSC1, EXOSC7, EXTL3, F2RL3, F3, FABP4, FABP9, FADS6, FAM149A, FAM153CP, FAM174A, FAM184B, FAM199X, FAM227B, FAM228A, FAM241B, FAM32A, FAM76A, FAM78B, FAM90A1, FANCG, FASTKD4, FAU,
FAXC, FBLN2, FBN2, FBXL13, FBXL14, FBXL18, FBXL21P, FBXL9P, FBXO17, FBXO22, FBXO25, FBXO3, FBXW11, FBXW2, FCF1, FCHSD1, FECH, FFAR4, FGGY, FGL2, FICD, FIP1L1, FLAD1, FLJ43390, FLT3,
FLT4, FLVCR1-DT, FMO5, FN3K, FNIP1, FOXA1, FOXD3, FOXRED1, FOXRED2, FRK, FRRS1L, FSD1, FUBP3, FUNDC1, FXYD5, FYRD1, G2E3, G3BP2, GABARAPL2, GABRB2, GABRE, GADD45G, GADD45GIP1, GADL1, GAK,
GALNT5, GAN, GARRE1, GATAD1, GATC, GATD1, GBP1P1, GBX1, GCC2, GCDH, GCNT1, GCSH, GDI1, GDI2, GEMIN8P4, GFER, GFM2, GFOD3P, GFPT2, GFRA2, GGCT, GGCX, GGPS1, GINM1, GJC3,
GLG1, GLIPR1L1, GLIPR2, GM2A, GMDS, GNA14, GNAO1, GNL2, GNL3, GNMT, GNPTAB, GNPTG, GNS, GOLGB1, GOPC, GPALPP1, GPAT4, GPATCH11, GPATCH3, GPD1L, GPN3, GPR156, GPR173, GPRASP3, GPS2,
GRB2, GRIN3B, GSTM2, GSTM4, GTF3C1, GTF3C5, GTPBP1, GTSE1, GUCD1, GUCY2EP, GUK1, GUSBP5, GYG2, GYS1, H2AZ1, H3C11, HABP4, HACE1, HAP1, HARS1, HARS2, HAT1, HAUS5, HAUS7, HBEGF,
HBS1L, HCLS1, HDAC10, HDAC11, HDAC5, HEATR6, HEBP2, HELB, HELZ2, HERC1, HERC3, HERPUD1, HES2, HEXA, HEY1, HIGD2B, HIPK3, HMBOX1, HMGB2, HMGCL, HMSD, HNRNPA1L2, HNRNPM, HOMER2, HOXB13,
HPS5, HPSE, HRH1, HS3ST3B1, HS6ST3, HSD11B2, HSD17B14, HSF1, HSP90AA1, HSPA14, HSPA7, HTR1E, HTRA3, HTT, HUNK, HYKK, IDH3A, IDH3G, IFI27L2, IFIH1, IFITM1, IFITM3, IFTAP, IKZF3, IL10RA,
IL18BP, IL2RG, ILK, ILRUN, INCENP, ING4, INPP4B, INPP5B, INTS1, INTS5, INTU, IP6K3, IPO11, IPO13, IPO7, IQCC, IQUB, IRF1, IRS4, IRX3, ISCA1, ISM2, ITFG1, ITGB1BP1, ITPRID2,
JADE2, JAKMIP1, JMJD4, JMJD8, JPH1, KANK1, KASH5, KAT5, KAT6A, KBTBD4, KCNB2, KCNF1, KCNG1, KCNH4, KCNJ6, KCNMB3, KCNS1, KCNS3, KCNT1, KCNV1, KCTD13, KCTD14, KCTD19, KGD4, KHDRBS1,
KIAA0319, KIAA0408, KIAA0825, KIAA1191, KIF19, KIF1C, KIF2C, KIF9-AS1, KIFAP3, KIRREL2, KLHDC4, KLHDC9, KLHL20, KLHL22, KLHL3, KLHL33, KLHL36, KLHL9, KLRG1, KMT2E-AS1, KRABD4, KREMEN2, KRR1, KRT8, KTN1-AS1,
KXD1, L2HGDH, L3HYPDH, LAD1, LAMA2, LAMA4, LAMC3, LAMTOR4, LARP1B, LARS1, LCLAT1, LCMT2, LCORL, LDHB, LDHC, LDHD, LENG8, LEPROTL1, LETMD1, LGMN, LHX9, LIFR, LIG1, LIN9, LINC00028,
LINC00265, LINC00336, LINC00339, LINC01530, LIPT1, LMAN1, LMCD1, LMOD1, LOC100128822, LOC100129427, LOC100130522, LOC100130950, LOC100131691, LOC100271836, LOC100287765, LOC100288122, LOC100289361, LOC100289495, LOC100302640, LOC100505478, LOC100505702, LOC100505715, LOC100505783, LOC100505826, LOC100506207,
LOC100506385, LOC100506714, LOC100506795, LOC100506835, LOC100506963, LOC100506994, LOC100507250, LOC100507266, LOC100507564, LOC100507634, LOC143666, LOC147646, LOC147804, LOC1720, LOC200726, LOC201651, LOC202781, LOC253039, LOC254128, LOC283922, LOC284023, LOC284385, LOC285375, LOC285540, LOC285965,
LOC338579, LOC339803, LOC344967, LOC375190, LOC388796, LOC389458, LOC400657, LOC400752, LOC441242, LOC642846, LOC643037, LOC643339, LOC644838, LOC645212, LOC646851, LOC727710, LOC728084, LOC728739, LOC728752, LOC728819, LOC729177, LOC96610, LONP1, LPAR1, LPP,
LRBA, LRIF1, LRMDA, LRP12, LRRC27, LRRC46, LRRC59, LRRC8B, LRRFIP2, LUC7L3, LYPD6B, LYRM2, LYSMD4, LYST, LZTFL1, MAD1L1, MAD2L1BP, MAGOH, MAN1A2, MAN1B1, MAN2B2, MAN2C1, MANBA, MANEA, MANEAL,
MANF, MAP3K14, MAP7D1, MAP7D3, MAPK1, MAPKAP1, MAPT, MARCHF6, MAX, MB, MBIP, MBTPS1, MBTPS2, MCEE, MCIDAS, MCM10, MCM8, MCOLN1, MCOLN3, MCTP1, MCTS2, MDH1, MDH1B, MDH2, MDM2,
MDM4, MEAF6, MEAK7, MEI1, METTL16, METTL22, METTL2A, MFSD6, MGC45800, MGP, MGRN1, MICOS10, MICOS10-NBL1, MICU3, MID2, MIMS1, MINDY4, MIR138-1, MIR2117, MIR212, MIR218-1, MIR3173, MIR34B, MIR3936HG, MIR3978,
MIR423, MIR425, MIR4437, MIR4465, MIR4523, MIR4651, MIR4754, MIR574, MIR596, MIR628, MIR676, MIR9-2, MIR9-3, MIS18A, MKNK1, MLH1, MLLT3, MMP19, MMP7, MNX1-AS1, MOB1A, MOB3A, MOCOS, MOCS3, MOK,
MON1B, MORN2, MOSPD2, MPST, MPV17, MPZL1, MPZL3, MRM3, MROCKI, MRPL10, MRPL12, MRPL16, MRPL20, MRPL24, MRPL33, MRPL41, MRPL49, MRPL52, MRPS10, MRPS12, MRPS16, MRPS18A, MRPS27, MRPS6, MRPS9,
MSH2, MSL3B, MSX2, MT1E, MT1F, MTAP, MTCH2, MTERF2, MTFR2, MTMR11, MTRF1, MTTP, MVD, MX1, MXD3, MYCBP, MYCBPAP, MYH11, MYL9, MYLK, MYNN, MYO5B, MYO6, MYOT, MYRF,
MZT1, MZT2A, N4BP2L2, NAA35, NAA38, NAE1, NAPEPLD, NAPRT, NARS2, NAT10, NAT14, NBEAL2, NCAPD3, NCOA5, NCOR2, NCS1, NCSTN, NDE1, NDUFA3, NDUFA5, NDUFAF5, NDUFAF7, NDUFB3, NDUFB5, NDUFC2,
NDUFC2-KCTD14, NDUFS1, NDUFS3, NDUFS4, NDUFS5, NECAP2, NEDD1, NEK1, NEK11, NEURL1B, NFATC2IP, NFE2, NFRKB, NFXL1, NHLRC1, NIPSNAP3B, NKAPL, NKD1, NKTR, NKX2-5, NLRC3, NME1, NOD1, NOG, NOL10,
NOL12, NOL6, NOP56, NOPCHAP1, NOXA1, NPAT, NPHP4, NPTX1, NPY, NQO1, NR1H2, NRIP2, NSMF, NSUN2, NTHL1, NTRK3, NTS, NTSR1, NUB1, NUDCD3, NUDT16, NUDT22, NUMA1, NUP188, NUP50,
NUP62, NUTM1, NWD1, OAS2, OFD1, OGFOD1, OGFOD3, OGFRL1, OGT, OLA1, OLFML2A, OLFML3, OPA1, ORC3, OSBPL2, OSER1, OSGEP, OTUD6B, OVCA2, P2RX7, P2RY6, PA2G4, PACSIN1, PADI2, PAK4,
PALB2, PALM, PALM2AKAP2, PAQR3, PARD3, PARK7, PARS2, PAXBP1, PC, PCDHA10, PCDHB7, PCDHGA1, PCDHGA3, PCDHGB1, PCDHGB3, PCGF1, PCGF3, PCGF6, PCP4L1, PCSK6, PCYOX1, PCYOX1L, PDF, PDIA3, PDIA4,
PDK3, PDSS1, PDSS2, PDX1, PDXP, PDZRN3, PEAK1, PEAK3, PELO, PEPD, PER3, PET117, PFDN2, PFDN5, PFKFB4, PGAM5, PGBD4, PGM5, PGM5P2, PGPEP1, PHB2, PHF11, PHF14, PHF2, PHF20L1,
PHF6, PHOSPHO1, PI16, PIAS2, PIEZO2, PIGC, PIGM, PIGT, PIGX, PIH1D2, PIK3AP1, PIK3C3, PILRB, PISD, PKDCC, PKIB, PKN2, PKNOX1, PLA2G12A, PLA2G3, PLAAT5, PLAG1, PLAGL2, PLBD2, PLCB2,
PLCB3, PLCD3, PLCD4, PLCE1, PLD1, PLEKHA8P1, PLEKHH1, PLPP1, PLRG1, PLS1, PLSCR4, PLVAP, PMAIP1, PMEL, PMF1, PMF1-BGLAP, PMM1, PMS2, PNMA8A, PNMT, POLD3, POLE, POLR1C, POLR1H, POLR2J,
POLR2J3, POLR2M, POLR3K, POMP, POP4, PPARA, PPIL1, PPIL2, PPP1R12C, PPP1R15B, PPP1R2C, PPP1R3C, PPP2CA, PPP2R5D, PPP4R2, PPP5C, PPP6C, PRDM10, PRDX2, PRDX3, PRDX4, PREP, PRKAB2, PRKAR2A, PRKCSH,
PRORSD1P, PRPF4, PRPF8, PRR12, PRR13, PRRT2, PSAP, PSKH1, PSMA8, PSMB2, PSMB5, PSMB7, PSMC1, PSMC3IP, PSMD11, PSMD6, PSMD9, PSME4, PTDSS1, PTER, PTH2R, PTPDC1, PTPN1, PTPN18, PTPN23,
PTPRB, PUM1, PUM3, PURB, PWWP2A, PYCR2, PYGB, QARS, QDPR, QKI, QRSL1, R3HCC1, RAB13, RAB15, RAB19, RAB22A, RAB23, RAB28, RAB5A, RABGAP1, RABGGTA, RABL2A, RAD51AP2, RAD51C, RAD9A,
RALY, RALYL, RANBP1, RANBP6, RANGAP1, RAP1A, RAPGEF4, RARA, RARS2, RASA4, RASGRP3, RASSF4, RASSF8, RBFA, RBL1, RBM3, RBM34, RBM4, RBM41, RBM47, RBMX2, RBPMS2, RCAN1, RCE1, RCOR3,
RDH11, RDX, RECQL4, REEP4, RELB, RELCH, RESF1, RETREG1, RETREG3, REV3L, REXO2, RFC3, RFESD, RFX5, RGS16, RGS20, RHBDD2, RHBDF2, RHCG, RHEBL1, RHOBTB1, RHOD, RHOQ, RHOT2, RHOV,
RIDA, RIMKLA, RINL, RINT1, RIPOR2, RIPPLY3, RLN1, RMDN1, RMI2, RMND5A, RMND5B, RNASEH2A, RND1, RNF114, RNF123, RNF126, RNF135, RNF144B, RNF166, RNF187, RNF32, RNF32-DT, RNF4, RNF43, ROCK1,
ROCK2, ROR2, RPA1, RPL11, RPL15, RPL19P12, RPL36, RPL38, RPL39L, RPRD1A, RPS15, RPS23, RPS24, RPS27, RPS4X, RPS6KA6, RPSA, RPUSD4, RRM2, RRM2B, RSBN1, RSL24D1, RSPH4A, RSPRY1, RSRP1,
RTCA, RTCB, RTN1, RTN4R, RUFY1, RUFY2, RUNDC1, RUSC1-AS1, RUVBL1, RWDD4, RYBP, S1PR5, SAE1, SAP30BP, SAP30L, SAPCD2, SAR1B, SART1, SASS6, SBF2, SCAMP4, SCAP, SCG3, SCN3B, SCN9A,
SCPEP1, SCYL1, SDAD1, SDCBP, SDF2, SDHAF4, SDHAP3, SDHC, SDR39U1, SEC14L1, SEC23A, SEC24D, SEC61A2, SEC62, SELENOK, SELENOO, SELENOS, SELP, SEMA7A, SENP7, SEPHS1, SEPSECS, SEPTIN5, SEPTIN7P2, SERPINA5,
SERPINB1, SERTAD3, SETD6, SF3A3, SGCB, SGSH, SH2B1, SH2D5, SH3BGRL3, SH3BP1, SH3BP4, SH3BP5, SH3RF2, SHCBP1, SHH, SHISA3, SHISA5, SHQ1, SIAH3, SIGMAR1, SIN3B, SIRAL1, SIRPB2, SIRT2, SIRT5,
SIT1, SKA3, SKIC8, SLAIN1, SLC10A3, SLC15A4, SLC18B1, SLC19A3, SLC22A15, SLC24A5, SLC25A12, SLC25A4, SLC25A44, SLC26A11, SLC30A6, SLC30A9, SLC35A3, SLC35B3, SLC39A1, SLC39A14, SLC39A6, SLC44A3, SLC4A11, SLC52A1, SLC52A3,
SLC5A6, SLC60A2, SLC67A2, SLC7A3, SLC9C1, SLFN13, SLFNL1, SLX9, SMAD4, SMC1A, SMC6, SMIM10L2B, SMIM11, SMIM15, SMO, SMOC1, SNAPIN, SNCB, SNHG15, SNHG20, SNORD114-23, SNRNP48, SNRPD1, SNTA1, SNW1,
SNX21, SNX24, SNX31, SNX32, SNX6, SNX8, SNX9, SORBS1, SORCS2, SOWAHC, SOX7, SP110, SP6, SP9, SPAG17, SPAG5-AS1, SPAG6, SPATA24, SPATA7, SPCS2, SPDYA, SPECC1, SPECC1L, SPG11, SPIN2B,
SPIN3, SPIRE1, SPMAP1, SPMIP3, SPRED1, SPSB2, SQLE, SRD5A1, SRFBP1, SRGAP3, SRP68, SRP72, SRRT, SRSF10, SRSF5, SSMEM1, SSRP1, ST6GALNAC1, STAB1, STAG3L4, STAM, STAT1, STAT6, STEAP1B, STEAP2,
STK10, STK11IP, STK24, STX18, STXBP3, SUB1, SUGT1P3, SULT1B1, SUOX, SURF1, SUSD6, SV2A, SYAP1, SYCE2, SYDE1, SYNC, SYNJ2, SYS1-DBNDD2, SYT2, SYT3, SYT9, SYTL2, SZT2, TADA2A, TAF2,
TAF5L, TAF6L, TAF7, TAF9B, TAMALIN, TAMM41, TAOK2, TAPBPL, TASP1, TBC1D2, TBC1D20, TBC1D30, TBC1D4, TBC1D7, TBC1D9, TBC1D9B, TBCD, TBL2, TBL3, TBPL2, TBX1, TCEAL9, TCERG1, TCF15, TCIM,
TDG, TDRD10, TDRD9, TECR, TEDC2, TEF, TENT2, TENT5B, TEP1, TEPSIN, TERB2, TERF1, TEX26, TFEC, TFF3, TGFBRAP1, THAP10, THAP8, THBD, TIAM1, TIGD4, TIGD7, TIMM8B, TJAP1, TLE5,
TLR5, TM2D3, TM6SF2, TM9SF4, TMA7, TMBIM4, TMED8, TMED9, TMEM106A, TMEM108, TMEM120B, TMEM121B, TMEM126A, TMEM134, TMEM143, TMEM147, TMEM14A, TMEM164, TMEM169, TMEM184C, TMEM185B, TMEM203, TMEM209, TMEM214, TMEM220,
TMEM230, TMEM232, TMEM234, TMEM240, TMEM248, TMEM25, TMEM250, TMEM253, TMEM259, TMEM54, TMEM63B, TMEM64, TMEM67, TMEM71, TMEM87B, TMEM9B, TMPO, TMPPE, TMSB4Y, TMTC2, TMTC4, TMUB2, TMX3, TNFAIP1, TNFRSF10B,
TNFRSF10D, TNFRSF19, TNFRSF8, TNIP2, TNRC6B, TNS1, TOMM22, TONSL, TOP1MT, TP53BP2, TPI1, TPI1P2, TPP2, TPRKB, TRAPPC10, TRAPPC2L, TRAPPC6B, TRIAP1, TRIM25, TRIM32, TRIM33, TRIM35, TRIM45, TRIM5, TRIM54,
TRIM56, TRIM59, TRIP12, TRIT1, TRMT10A, TRMT11, TRNT1, TRPT1, TSEN15, TSG101, TSHZ2, TSLIG2, TSLIG3B, TSN, TSNARE1, TSPAN31, TSR2, TTC23L, TTC27, TTC29, TTC38, TTC39B, TTPAL, TUBA8, TUBD1,
TUBE1, TUBGCP4, TUT7, TWF1, TWF2, TWSG1, TXN, TXNDC16, TXNL1, U2SURP, UBA6, UBE2D3, UBE2E1, UBE2G2, UBE2K, UBE2N, UBE2Q2P1, UBE3A, UBE4A, UBE4B, UBFD1, UBL4A, UBN2, UBR4, UEVLD,
UGCG, UGDH, UHRF2, ULBP2, ULBP3, ULK3, UMPS, UPF3A, UPF3B, UPK3A, UQCC2, URB1-DT, USH1C, USP13, USP20, USP32, USP46, USP6NL, UTP14A, UTP18, UTP4, UTS2, UVRAG, UVSSA, UXT,
VAMP3, VAT1L, VAV2, VBP1, VCAM1, VDAC3, VPS16, VPS26A, VPS26C, VPS29, VPS33A, VPS33B, VPS50, VTI1A, VWA3B, VWA8, WASHC2EP, WBP2, WDR3, WDR4, WDR55, WDR6, WDR70, WDR93, WFDC10A,
WFS1, WRNIP1, WSCD1, WTAP, WWOX, XAB2, XKR4, XPC, XRN2, XRRA1, XYLB, YAF2, YBX1, YBX2, YIPF2, YIPF4, YIPF5, YIPF6, YLPM1, YPEL3, ZBED5, ZBTB17, ZBTB40, ZBTB48, ZC3H15,
ZCCHC10, ZCCHC14, ZCCHC24, ZDHHC1, ZFAND6, ZFP30, ZFP36, ZFP37, ZFP82, ZFYVE1, ZHX1-C8orf76, ZMAT3, ZMYM1, ZMYM4, ZMYND10, ZMYND19, ZNF100, ZNF101, ZNF114, ZNF12, ZNF138, ZNF14, ZNF140, ZNF148, ZNF154,
ZNF17, ZNF175, ZNF20, ZNF205, ZNF212, ZNF213, ZNF221, ZNF226, ZNF25, ZNF264, ZNF266, ZNF273, ZNF280A, ZNF300, ZNF304, ZNF317, ZNF321P, ZNF324B, ZNF343, ZNF346, ZNF350, ZNF382, ZNF410, ZNF416, ZNF420,
ZNF454, ZNF461, ZNF470, ZNF48, ZNF490, ZNF501, ZNF510, ZNF512, ZNF513, ZNF519, ZNF521, ZNF525, ZNF527, ZNF529, ZNF540, ZNF555, ZNF560, ZNF566, ZNF568, ZNF57, ZNF571, ZNF572, ZNF577, ZNF580, ZNF582,
ZNF600, ZNF614, ZNF619, ZNF629, ZNF660, ZNF670, ZNF670-ZNF695, ZNF674, ZNF684, ZNF691, ZNF696, ZNF701, ZNF709, ZNF71, ZNF726, ZNF749, ZNF75A, ZNF76, ZNF761, ZNF765, ZNF772, ZNF773, ZNF774, ZNF775, ZNF780B,
ZNF785, ZNF787, ZNF8, ZNF804A, ZNF804B, ZNF808, ZNF813, ZNF821, ZNF829, ZNF83, ZNF845, ZNF875, ZNF890P, ZNHIT1, ZNHIT6, ZPBP2, ZSCAN12, ZSCAN16, ZSCAN21, ZSCAN23, ZSCAN26, ZSWIM2, ZSWIM3, ZSWIM8, ZXDB
